Gene list: G-protein coupled receptor activity (GO:0004930)
Species: Drosophila melanogaster
Database: FlyEnrichr library GO Molecular Function 2018
Set type: genes annotated to a Gene Ontology molecular function

Genes (101):
5-HT1A 5-HT1B 5-HT2A 5-HT2B 5-HT7 AdipoR AdoR AkhR AstA-R1 AstA-R2 AstC-R1 AstC-R2 boss CCHa1-R CCHa2-R CCKLR-17D1 CCKLR-17D3 CG12290 CG13229 CG13575 CG13579 CG13995 CG32447 CG33639 CG4313
CG7497 Cirl cry CrzR Dh31-R Dop1R1 Dop1R2 Dop2R DopEcR ETHR FMRFaR GABA-B-R1 GABA-B-R2 GABA-B-R3 Gr2a Grl36a Grl43a Grl65a hec Ktch Lerp Lgr1 Lgr3 Lgr4 Lkr
mAChR-A mAChR-B mAChR-C Mayo mGluR moody MsR1 MsR2 mth mthl1 mthl10 mthl11 mthl12 mthl13 mthl14 mthl15 mthl2 mthl3 mthl4 mthl5 mthl6 mthl7 mthl8 mthl9 mtt
ninaE Oamb Oct-TyrR Octbeta1R Octbeta2R Octbeta3R Or67d Pdfr PK1-R PK2-R1 PK2-R2 Proc-R Rh2 Rh3 Rh4 Rh5 Rh6 Rh7 rk SIFaR smog SPR Tre1 TrissinR TyrR
TyrRII
